TG(18:2(9Z,12Z)/24:1(15Z)/20:2n6)
Homo sapiens, Harmonizome dataset HMDB Metabolites of Enzymes

Link: http://www.hmdb.ca/metabolites/HMDB52608
Set type: metabolite
Association: protein-metabolite associations by manual literature curation
Measurement: association by literature curation

Genes (34):
APOA1, APOA4, APOA5, APOB, APOC3, APOE, CD36, CEL, CES1, CETP, CPT1A, CPT1B, CPT2, DGAT1, DGAT2, LIPA, LIPC, LIPE, LIPF, LIPG, LPL, MGLL, MOGAT1, MOGAT2, MOGAT3,
MTTP, P4HB, PLB1, PNLIP, PNLIPRP1, PNLIPRP2, PNPLA3, PNPLA4, SLC27A1
